retinal cell cancer
Homo sapiens, DISEASES (Jensen lab), knowledge channel; confidence from 1 to 5

A malignant neoplasm that derives from the retina.

Identifier: DOID:771
Parent terms: is a retinal cancer
Child terms with annotated genes: retinoblastoma (3)

Genes annotated directly (3):
- MYCN (MYCN proto-oncogene, bHLH transcription factor): confidence 5, MedlinePlus
- AADAC (arylacetamide deacetylase): confidence 5, MedlinePlus
- RB1 (RB transcriptional corepressor 1): confidence 5, MedlinePlus
